Organism: Danio rerio
Source: Gene Ontology annotations
Aspect: molecular function
Evidence codes: IBA biological aspect of ancestor; IEA electronic annotation

Genes annotated directly (4):
- clcn1a: enables, IBA
- clcn2b: enables, IBA
- clcn5a (Cl-/H+ antiporter 5a): enables, IBA
- clcn6 (Cl-/H+ antiporter 6): enables, IEA; IBA

GO term: voltage-gated chloride channel activity
Enables the transmembrane transfer of a chloride ion by a voltage-gated channel. A voltage-gated channel is a channel whose open state is dependent on the voltage across the membrane in which it is embedded.
Identifier: GO:0005247
Synonyms: voltage gated chloride channel activity; voltage-dependent chloride channel activity
Parent terms: is a chloride channel activity; is a voltage-gated monoatomic anion channel activity
